# CW-2 (part 3 of 3)

Organism: Homo sapiens
Source: Harmonizome dataset COSMIC Cell Line Gene Mutation Profiles
Set type: cell line
Association: gene-cell line associations by mutation of gene in cell line
Measurement: gene mutation by data aggregation

A immortal human colon-derived cell line cell that has the characteristics: Colon carcinoma. CEA-positive, nude mouse-transplantable. (Cell Line Ontology, CLO_0050626)

Genes, continued:
IPPK, TNF, ANO8, NUB1, AARSD1, SETD2, GSDMD, UGT1A3, CYP2C9, OSBPL7, FAM114A1, ZNF91, ZNF711, PMS1, SNPH, RBM39, SLC7A13, ENPP5, KCNC1, GRK4, C5, ZBTB4, STIMATE, P2RY11, SEBOX,
KLHL1, SH3BP5L, MAP3K1, DEFB112, KAT14, P3H1, OR2A4, SPTY2D1, MAG, BCLAF1, KCNQ5, NEFH, PARP3, ATG3, UTS2, XAB2, WEE2, ANKRD36, H2AC1, DNMBP, RAP1GAP, NAA25, TJP1, ACE2, CDC14A,
SSR1, UGT2B11, GEMIN4, LRRC4B, PTRH1, CBL, PRKCB, FRMD4A, TSSK1B, VCAN, ZWINT, DPY19L2, HTR1E, SECISBP2, TPPP, ANKRD42, WWC1, TRIM44, IRAK1BP1, CSGALNACT1, ZAP70, PI4KA, PSD4, CCDC9, ECT2,
RAB23, SLC48A1, FSTL5, ZBTB49, SHANK1, PNKP, ACMSD, ZNF92, CLSTN1, MYH7B, SLC5A4, MAB21L3, EFL1, TPBG, UNC13B, SLCO3A1, RBL2, TAOK3, OTX2, NISCH, NELL2, ZNF740, RAB4A, ITGAD, GDF6,
SMO, XPO7, SCPEP1, RTL3, ESYT3, SLC29A2, LACRT, SMC6, TARBP1, CUX1, MAP3K4, ERBB3, ARVCF, DLEC1, TACC2, S100P, ZNF407, CEP128, DHX36, GRAMD2A, CDC42BPB, PIK3C2B, SNX17, ZNF451, CELA1,
SNRNP40, STK11IP, STXBP2, TAF1C, MSL3, PKNOX2, LOXHD1, NSUN2, TOGARAM2, USP16, GRID1, SEMA4G, ARHGEF3, PCOLCE, CDHR2, LOH12CR2, KLHL6, ADAM7, SMC4, KCNE2, ACACB, PIGB, RIMS2, LARGE1, NPLOC4,
OR4C16, SRCAP, ANO6, DDX39A, SYNJ2BP, RASGRF2, ASTE1, TMEM225, ZNF112, CSF3R, KIAA0319L, CRAT, NUDT5, SYNE2, LGR4, LRRN3, CNTNAP4, ARFGAP1, PPFIA1, STXBP5L, MAP3K21, ZHX3, ATOSB, DNAI1, TSGA13,
RPS6KA5, JMJD1C, PRSS3, MFSD11, PHACTR2, MAD1L1, KBTBD6, RAD9A, KMT5A, CRIPT, QTRT2, RNASET2, MBNL3, CD81, SSTR4, CLDN24, SULT1B1, PPP3CB, TBX22, PHLDA2, LRP1, PCSK1, LRCH2, POLR2C, DNAH14,
PRPF31, PRAMEF11, ZIC5, MTCL2, ADHFE1, PIWIL2, ANKRD28, SMPD2, SUN5, ASPH, ZNF671, KCNC2, STRBP, MRPL50, KIF15, EXOG, SOCS5, ZER1, SCN9A, KCNJ15, TOP3B, RIPOR2, GCNT2, PRR14L, MYO16,
TNFSF15, COL14A1, SGK1, SNTG1, RPL12, COL2A1, CYP4Z1, ZNF827, SON, SIRPB2, TRAIP, SPANXN2, TRIM56, GLE1, WDR25, SMARCD2, SEMA3A, ACO1, FRG2B, SLC6A4, RASL10B, SLC26A5, ZFP2, DNHD1, CLDN8,
POLR2E, EVL, CSNK1G1, TMTC1, SH3PXD2B, TMBIM1, CABLES1, OXER1, SMYD5, HSPH1, FAM47B, DNAJB5, MCF2L2, FGF23, OR5D3, IK, SOS1, RHOT1, IMPG1, MXRA5, ELMOD3, ELOA3DP, PNPLA7, ANGPT1, SLC9A5,
MAP3K11, IQSEC2, CCDC112, PKHD1, TTC28, TIPE3, SLC66A1, PTGES3L-AARSD1, BRIP1, WRN, ADCYAP1R1, WDR81, LARP1, POLN, SEC22C, MAPK8, LINGO3, CACNA1F, IFT140, DLG1, RASA3, KRTAP9-7, CHTF18, TRPV3, MLLT10,
NALCN, HOXA3, JAK1, EMC1, CCT8L2, CEP78, SEL1L3, BCR, ZCCHC2, NIF3L1, FOXK1, GIGYF1, NMT1, GYG2, ILDR1, STRAP, SOWAHC, KHDC4, RAB3GAP1, DCLRE1C, ADGRG3, ELL2, TENT2, DDX24, DSC3,
FER1L6, PLAT, CC2D2A, SPTBN1, MUSK, DUT, AHRR, OR6F1, KAZN, PDK1, JAG2, DEPDC1, DCAF10, ZC2HC1A, RBM15B, PHKA1, RBBP7, FAT2, LRRIQ1, ADCY5, FHOD1, NSMAF, NEK4, NADK, PLEKHG3,
OR4L1, PCDH15, ZEB2, CDC42EP4, RGS12, TP53AIP1, DTX2, NGLY1, PTPN21, FXR2, SEMA3C, GOLT1A, TRIM27, PITPNM2, ANKRD52, CD200R1, UBE2NL, BLM, CBX4, DEPDC7, ATG7, PLIN3, OSBPL5, NEGR1, CPXCR1,
MED24, EDDM3B, PTPN3, EPHB6, BAIAP2L1, CEMIP, ZNF567, PTPRD, PURA, THSD4, EPS15L1, SIGLEC5, PDE4A, ABCG2, HOXD8, TEKT5, COPS5, VCPKMT, ATP2B4, CNOT6L, PHF20L1, LYST, ADCY3, GPR139, XKR6,
KAT2B, TTC29, DIP2C, ZFP36, RAB40C, PEX13, NEK10, TSPYL2, CATSPERD, IL16, OR8U3, HACD4, ARFGEF1, GOLGA3, REXO4, IGFN1, ORC5, P2RY10, RAI2, CD8A, CHD4, HGF, SYT8, MYH10, HOXC9,
NLRP13, TUBB4B, GPC4, ZFP82, MC5R, FCN1, CYP2D6, FRMD5, NFATC1, ARPP21, DHRS7, CSTF3, GRIA4, COL4A5, TXNDC11, SEPTIN12, DDX6, SH3PXD2A, FEZF1, SELENOI, ALDH1L2, CHRM4, MAP7, SENP1, PANK4,
MYO1G, AHCTF1, BOD1, NCOA4, CDH11, GPX8, KSR2, POU2AF1, H2BC9, DVL2, CHPF2, CDYL, NGEF, CYP2C19, LCLAT1, ATXN2L, DCAF6, DPP9, TCP10L, ZNF587B, PPP4R4, PRORP, ARID4B, TTL, MXD3,
LRIF1, MTUS2, ZSCAN10, SHD, HYAL4, STON2, FERMT3, KLHL25, LMBRD1, KIF7, ISX, ATP13A2, UNC80, OR5K3, PTGFRN, PAICS, KTN1-AS1, CWF19L1, UTP20, BCAS2, OR9G1, ITGA3, MYD88, DNAAF4, PNMT,
METAP1, POU4F2, KIAA0586, CCDC116, COPS8, DPAGT1, FITM1, ROGDI, LATS2, RAPGEF3, H3C13, AGFG2, ARFGEF2, ATP6V1H, ZNF44, ACTR8, AP1M2, XRCC5, TBC1D31, HLA-A, GPR3, ULK4, NBPF15, ZNF443, SRRD,
INCENP, XPOT, HOXA1, COBL, DDAH1, STOX2, ABCB5, LHFPL1, MAPK6, DOCK1, PDPR, FER1L5, HOGA1, PEX26, SH2D3A, CNTN6, CACNA1E, TMEM63C, NDC1, ALKBH6, GUCY2C, UBN2, RBM12B, FRYL, LRIT3,
SCN2A, GLUD1, SHPK, RSPH10B2, SUPT5H, ZMYM4, ATP13A3, NUDT22, MCM4, ICE2, OSCP1, RNF130, TYRO3, METTL6, CD80, CENPP, BHMT2, CXXC1, SLC25A27, DTNA, POM121L2, ZNF780B, HECW2, FAM193A, ZNF429,
CRACR2A, MMP24, STXBP5, POGK, KCNK18, GRIK2, OR2M3, MUCL3, TBC1D14, MYCT1, TRPM8, PEX6, SETX, ACVR1, OR2M4, ZNF124, PDHX, KLC1, DSCAML1, LPXN, TLE3, UBE2Z, ELF1, WWOX, CSPP1,
GMNC, SYT6, GTF3C5, SCAND3, RHBDL1, OTOGL, UGT1A5, NOD1, EGR1, FBXO7, PARP15, PPP1R10, RBM28, NUP85, ZNF350, SEMA6D, IGSF8, NFATC3, SGCE, CYP4F12, KCNT1, INTS1, KRTAP24-1, CDKN3, PHACTR4,
GCC1, BTBD7, POU6F1, ITGA10, RNF111, CLCA4, SERGEF, MLKL, ADAMTS17, MTHFR, PLVAP, PDE9A, TBX21, NSMCE3, COBLL1, ADAMTS18, CKAP2L, COLEC11, DDX60L, LAYN, TXNDC12, SCEL, TCFL5, ABCB4, PSMA1,
TYW3, NSD3, HDAC7, TMEM198, KLHDC2, RBM11, ITGA7, EFNA4, COL27A1, IPO8, MASTL, OTOG, MCM2, HHIPL1, LGSN, TBCD, FBXO38, MAP1B, ADCY4, FSTL3, DDI2, P2RY12, ZXDC, EPSTI1, PRPF3,
TFAP2A, GLS, MYC, ALB, RAI1, TGM4, TEAD4, GOLIM4, ZNF547, PELP1, ATP11A, TUBGCP5, FTH1P19, UBQLN1, ZNF468, TPX2, PPM1A, PRKCG, EPRS1, FANCL, DOP1A, SERPINA1, SAMD5, MPHOSPH9, DIP2A,
TMEM67, OR2W3, RASGRP3, C2CD3, HIPK1, PGBD4, OR6C1, TGFB3, ZNF66, OR51S1, PYGB, GIPR, CYP4A22, CNOT10, GMPS, ZNF529, P2RX1, KDM3B, ASXL1, PAX5, CA7, KRTDAP, PIN1, GDPD2, XPC,
ZFC3H1, DCST2, ABCA2, PCDHGB1, FOLR3, SMG7, AKR1C1, GPRIN1, SLC24A2, BCKDK, SLC25A21, DOLK, TNXB, MTRF1, DHX35, FBN3, DDX12P, FCRL3, TYW1, PLA2R1, MCM6, TRPM3, PLXND1, MED12, XCR1,
SLC25A30, F8, THSD1, SEC24C, RGL2, STAM, POU2F1, SLC16A9, RNPC3, CHD8, ANP32CP, GNE, MTMR3, OR52I2, OR5B21, ERGIC3, H2AC12, COL11A1, GPHN, SLC33A2, GLG1, RHPN2, MARCO, NFKB1, SAMD4B,
ZNF99, NFKBIZ, FKTN, MMP28, IL6, PKD1, EMILIN3, TRIM32, ARHGAP15, DCAF1, ARHGAP10, CTPS1, ROBO1, ITGA4, ALDH4A1, NAP1L2, ZNF532, LBX2, LRP5L, BMAL1, SLC36A4, CD163L1, CPT1C, TPH2, FTO,
MEIS3, FOXD3, OR4S1, STAT4, EBNA1BP2, TMPRSS7, MARCHF1, CHD6, LRRTM2, ADGRG4, URB1, CALCR, VCL, KRT24, PIWIL3, TRIM33, CCR3, SLC6A5, TAF6, ELK1, MEGF9, FANCC, IARS1, PCDHAC1, MGA,
FKBP15, MYO18B, TSPAN1, PAX1, MTF2, CYP3A43, RGL3, PIGT, NME6, RPS6KA4, AXIN2, GFPT2, NOTCH2, CEP350, CLK1, SPG11, ANTXR1, ZNF561, PHF2, SOS2, AXDND1, MRM1, CIT, VPS13C, REST,
PCBD1, GTF2I, PNPLA8, DEFB115, IGBP1, APOA5, SRSF1, COL26A1, HFM1, RUNX1, EPHA1, TBX4, CALU, POLR1A, PRDX4, LIG4, ACTR1A, HDAC4, SETMAR, CBLC, SLITRK5, TNPO3, ADH7, PLXNA2, FN3K,
SBF2, CTNNA2, ZNF488, YPEL1, PKDREJ, TRRAP, RUNDC3B, ADAMTS7, TTN, SGO1, TIMM22, IL24, DUSP12, AIM2, NCBP2, ARMCX3, WDR3, PHF8, DGUOK, RUFY4, OR52B4, SPACA4, VDAC2, STXBP3, STK25,
MZT2B, ITGAE, PSTPIP1, TECPR1, L3MBTL1, FICD, DHX9, STAB1, DENND5A, AFF3, RGS6, THSD7A, ZNF836, LDHB, RARS1, RAB26, NUP160, STAMBPL1, HOMEZ, GPRC5D, ZNF76, COL9A1, DTNB, ZNF33A, ERICH6B,
OR6Q1, CES4A, TCERG1, LMCD1, PCDHGC4, SIGLEC6, PLXNB1, FAM117B, HDAC9, CSDE1, MEF2C, TLX2, KRT5, PCNX1, CTNNA1, GORASP1, HECW1, ZNF273, ZNF267, PDZD2, CTNND1, AKAP6, GCDH, ZNF292, FASN,
LEP, PCDHGA12, MAN2A2, PGAM4, ACTL7A, DCAF4L2, MARVELD2, PSME2, TSC2, CLCN6, CCDC149, SORCS2, CTAG2, HDC, ITPKB, ABI3BP, NCAN, HAPLN3, PCDH10, CDADC1, PGC, MMP12, RALGDS, TACR2, DENND2D,
UPF2, SLF2, DCLRE1A, MRI1, PAK4, RLF, GABRA3, FAM193B, ZNF266, DRC2, ZFP1, UBA1, OR10A5, ANKS4B, CMTM5, VCPIP1, CHST14, AMOTL2, WDR5, USP11, FLCN, ABCA4, KLK9, IKBKB, KRT75,
ITGAL, GABBR2, PCCA, SLC45A3, SEPTIN9, ABHD6, ATN1, PCDHB12, PPP3CA, SLC35A4, GHRHR, HERC4, CROCC, EVI5, ZNF639, OR5A1, LOXL1, MIR497HG, BCAP31, KLHL41, RNF8, SCRIB, MGAT4B, SULT1E1, OR9I1,
ADGRF2P, LOC342541, CRBN, PCDH11X, SURF6, EOGT, CBFA2T2, TEX261, ANLN, ELMO1, PFN2, TNFRSF11B, ZNF585A, PSMF1, CCDC148, DDX4, LCA10, CCDC137, ZNF622, TAS2R42, HTR2A, ANKRD31, GPX6, CCDC6, PRKCQ,
ABCC5, PIGM, PRTN3, DNAI3, NDUFS1, LEMD2, PDHA2, HSPB8, ZRANB3, RNF138, CCDC144A, CDK16, KCNG4, ROCK2, KRTAP10-10, CACNG7, TINF2, NUDT12, MUC17, ZNF205, ANAPC1, IGF2R, ATP13A5, URGCP, SH3BP4,
WNT3A, P2RX6, ZNF319, HOXB9, MSI2, SULF1, HGSNAT, ATAD5, ULK2, RPUSD3, MAPT, SNAI2, TGFB1I1, DUOX2, HPS3, CUL7, LRG1, ADA2, SFTPB, FZD10, AHSG, EIF4G1, NYNRIN, SLC39A12, SMARCA4,
UROS, KIF26A, TREML1, KDM2B, MAGEC1, WDR13, CPNE4, CLDN20, PAN2, DPPA5, WDR90, LRBA, TBC1D15, C1QTNF4, KIFC3, ANKRD10, MED15, ACTC1, CACNG8, TMIGD1, OR2T1, TMEM63A, CAGE1, ILF3, GATM,
SH2D7, U2AF1, FAM171B, PRSS50, ARHGAP5, TATDN3, ATAD2, DZIP3, NR5A2, SERPINA11, CYBB, OR7C2, WIPF2, PPCDC, OR2M5, IP6K3, HNRNPCL1, OR10J5, ZNF19, AP5Z1, NLRP12, PPEF2, DAZL, PLA2G15, GOLGA2P5,
SPTBN5, SOX5, SYCE2, IRS1, KMO, B3GALNT2, IGFBP2, GCOM1, SLC1A7, PRSS38, CRYBG1, PPM1H, HM13, PAPSS2, ALPK1, SSX7, CEMIP2, AVEN, ART3, YWHAB, C1S, RIPK2, SCYL2, KANK1, TBCK,
PIK3C2G, SEC62, KIF27, SCP2, TEP1, FRA10AC1, CLEC4F, ZNF804B, CFAP46, MTMR7, PDE1B, TOLLIP, ZFYVE9, SF3A3, TGM5, CBX7, PCDH1, ENC1, MIOS, SPATA2L, CEP57, KCND1, RALGAPA2, CFAP65, SERPINE2,
WRNIP1, SLC38A8, QRFPR, SAAL1, OS9, DSCR4, KRT26, SPOCD1, WASF3, ABCC8, ADAMTS2, GNPAT, SPTB, GIP, SEMA5A, MCM7, EXD3, LDB3, NLE1, PCDH20, CTSO, POLR1B, UCP3, MRRFP1, ABHD10,
MYO19, CALCRL, WASL, ENTREP1, LIMS2, ZNF559, RRM2B, LCE1F, TOM1L1, FAM27E5, CRMP1, DRC11, PNMA8B, WDR18, ZNF471, SLC18A1, ADGRA3, NACA, CHRNA1, ATP10A, NCAPD2, KEL, ZNF850, ADAMTS13, ANO1,
ZFP57, GPC2, DISP2, TFDP3, EFCAB8, GALR1, NIPA2, CLSTN3, KGD4, PCNX2, CHD3, NUAK2, OR2V2, KRT2, PKD2, ZYX, EPN2, ERC2, TARS1, CAMK1, WDSUB1, TAF1, IL31, RAPSN, EIF2AK3,
SNX13, YWHAE, BCO1, MOV10L1, MANEAL, HAPLN2, WWP2, RIMBP2, PIP5K1B, RDH10, ENO3, CHM, MAPK11, MDGA1, LUZP4, LILRA6, COL17A1, H1-4, AHNAK, HIGD2B, GSTCD, CACNG6, ZNF385D, KIF3C, ZBTB17,
HLA-B, MGLL, PLAGL2, CKAP4, ARFGEF3, RTN1, MIS18BP1, KIRREL2, GAGE10, MAPKBP1, DOCK2, SAMM50, MRPL52, MAGEB18, PLP2, FCRL5, ADGB, ARPC5L, SUPT7L, ITGB4, MKI67, MED23, ADGRF1, GSTO1, NOTCH4,
AMY2B, CCKBR, CPSF6, NID1, CCDC14, LUM, TUBGCP2, CUBN, NLRC5, RUVBL2, ZNF570, GLUL, PDXDC1, PDGFRA, SLC61A1, AIFM3, MAGEE1, FAM161B, KCNV2, ZNF431, PRKAR1B, CAD, LRRC18, KIRREL1, VAPA,
WDR59, INTS10, KCNJ5, ERBB2, BRINP2, INTS14, SSC5D, MYO5A, APC, HNRNPA2B1, SLC12A5, GLB1L2, IQCF1, PCDHGA7, TOB1, FCGBP, ADGRL3, MAGI2, STOML3, NPR1, MKKS, TRIP10, PPP2R2A, FAM171A2, TLN1,
EPB41, ERI1, PARP2, ZSCAN21, ZC3H10, POU3F4, CCDC38, CCDC136, MDM2, KIF21A, CABP5, RASGEF1A, WDR11, LYPD6, DPF3, COPA, FYN, STX1B, BCL7A, SEL1L, LRFN2, LRRC4C, RBMS1, PLOD2, NSUN3,
PRG4, EHMT1, ABL1, OR5H1, FILIP1L, LDB1, SOX30, NR4A3, NMRK2, SETDB2, EPG5, NHSL3, PSMD1, CHMP1B, ABCA10, MOB3C, RPE65, DNASE1, GCC2, CASR, SLC9B2, FKBP7, CCDC90B, RUNX1T1, PCDHGB4,
PRDM9, CDX4, KIAA1217, RAB11B, ZNF346, TNRC6B, ERCC6, FMR1, SLC27A1, THOC3, MBD3L1, SULT2A1, ZEB1, NRG1, MYCL, E2F3, PIK3C3, VRK1, OR10G9, CEP170, ARHGAP40, ARHGEF16, CXCL8, ADAP1, CAPN9,
LIMCH1, ME1, PCDHA2, GALNT2, ABAT, ACLY, CD96, BCKDHB, BCL7B, ELFN2, ERCC4, ACE, WHRN, MEI1, DYNC2H1, CSMD2, ZNF665, KCNMA1, CCDC59, COL6A2, TREX1, VARS2, OR4F15, CD74, KASH5,
ZNF365, GPR61, PHTF2, ALG10B, ZNF518B, COL23A1, GKN2, VWA3B, LACTB, KCNA4, TMED6, SLC2A9, CELF4, PIN4, SDAD1, CDKL4, TMEM11, KLF11, TBC1D2, CCT3, ZMYM1, HIPK3, LRRC7, REC8, NPTX1,
SLC39A9, ZNF223, GBP1, ZNF613, KRT86, IFNL1, MRAP2, ZNF274, UBXN11, SUFU, ACAD9, ENO1, RTN3, NFKB2, PTPRR, ZDHHC12, CNNM1, BLTP3A, PRR12, NCOA7, RASA4, SIK3, RFX5, FCN2, GLYATL2,
SPOPL, PDCD2L, SEC16A, DCAF12, TSLIG1, PLCB2, STBD1, UBTF, BPIFB2, VPS39, ZNRF2, VIPR1, BCAS3, EMC8, PLA2G7, VIL1, ZNF652, TAB1, PPIF, STK16, EDC3, CHMP2A, ATP5F1A, SLC4A3, ANK2,
SLC31A1, RFX1, CHAMP1, NPC1L1, MYO15A, GLB1L, TGM2, PLSCR4, ZNF396, LAMB1, AGPS, DRC7, SBF1, RNF19B, TTC3, SASS6, NAV2, SLFN12L, SLC9A9, PTGS1, KPNB1, PWWP3B, SHCBP1, MAPKAPK3, GBA2,
KNL1, TPRKB, NR1H4, MRPL23, SGTB, CAVIN2, CCN2, SECISBP2L, FAM133A, TOP1, CFI, KCNB2, ERAP1, ZBTB33, ROBO3, TLR1, CHRNA7, OR1A2, SGSM2, SLC25A24, CNDP2, PRRC2A, TMEM239, SP100, CHST2,
PANK2, ACAD8, CFAP43, LRFN5, CCSER1, SPATA9, LMTK3, AKAP12, CYP4A11, PTPN18, KRTAP4-5, DSTN, ITGA2B, ZDHHC22, METTL14, PABPC1L, WNK4, NSRP1, VLDLR, SOBP, ATAD2B, SCAF1, CSF2RB, FDXACB1, CASP8AP2,
CLIP4, ITPRID1, ZBED2, GLYR1, FBXO36, PLEKHA6, LTBP1, PDE7B, NCKAP1, M6PR, SETD1A, SHOX2, ATOSA, TINAG, PI4K2A, GIMAP1, FPGS, SNX14, NMRAL1, CRYBG2, SEPTIN5, HAX1, SEMA6B, GLIS1, R3HDM1,
MICAL2, WDR43, LAT2, CRISPLD1, COP1, TEX13A, CSPG4, CLMP, SLC35F4, SMCR8, PLEKHA4, CDK5RAP3, GZF1, NAT10, PRKD1, PRMT7, ADAMTS6, DCTN1, ZBTB40, ANKRD1, FAM124B, CDC42EP1, COLEC12, ABCA1, ZNF333,
FAM153B, PRKAG2, HADHA, CCNK, CNTN4, KIF18A, FMO2, LPA, MRPL44, ZDHHC2, RERE, B3GALT5, CD300LG, PIDD1, NR2E1, DESI2, CYP20A1, UGT2A3, FBXO32, CTNNA3, NAA15, SLC4A11, RPTOR, PZP, CETP,
FBP1, SMG6, ITGA1, WDR19, NPRL3, EXOSC9, SALL2, SERINC2, PKP2, COX18, SPATA31D4, INSIG1, TLE2, GPI, CA5B, GRAMD1B, KCNE4, ZNF689, ZNF34, DCD, RWDD3, PITPNM1, CEP290, AKAP9, OOEP,
FAM13A, MYBPC2, RIT1, ZNF320, IRF3, EMC2, DNAJB12, CELSR2, PLCE1, EYA4, TBX19, TRMT10B, BICC1, SEC11A, TMEM102, PCDHGA6, H4C11, TGFBR3, MTOR, SEMA3F, NEIL3, SLC24A1, SEMG1, MICU2, TP53TG5,
PLIN4, KRT15, ABCA9, PHACTR1, PRRC2C, CHST7, MEF2D, OR5F1, SEC23B, OVCH1, SUPT16H, EPB41L1, TRIO, PLIN1, PLA2G4C, SLC4A7, DLL4, ADGRE2, ITIH6, RND3, DNAAF5, ERMP1, NXPH4, ANAPC2, SLC22A25,
BAP1, FRG1BP, INTU, AKAP4, PRPF38B, DIAPH2, KRTAP25-1, NTM, CCR1, SCN8A, PROZ, PSMB4, SMC2, SMARCAD1, INTS5, RAMP3, SEMA5B, P4HTM, ARFIP1, SH3TC2, AFF4, CALHM4, IL7, LRIT2, ANKRD7,
EFCAB6, KCNA1, POLE2, ATF6, WNK2, SLC2A8, RANBP3L, ESYT2, FN1, ZNF169, SOX15, ZC3H13, GIT1, ALPK2, RANBP17, PPP1R3A, ABLIM3, MAP2, VPS13B, GOLGA5, CLCN1, TSC22D1, CPNE9, OR13J1, KCNMB3,
DGKH, PCSK2, IFNAR2, POFUT3, NEDD9, MYORG, RBMXL2, DYNC1H1, ZNF280B, C1QTNF1, DAZAP1, AMOTL1, TTLL9, PDCD11, GPBP1, MEGF6, CIMIP2A, PDP2, ENTR1, KCNMB4, YIPF2, AMOT, ARHGAP17, MERTK, ADNP,
HOXC11, FBXW12, OR5J2, MANBA, PRSS22, PRKCE, GREB1, RBFOX2, POGZ, IMPA1, C4B, ZNF587, EXOC2, TUBA8, ITIH4, ZDHHC14, TUBA4A, SLC16A11, PODXL, FSIP2, AGGF1, TUB, PDE4DIP, CCDC18, DLG4,
KIAA0753, CHRNB3, TSNAXIP1, KIF20A, OR4K15, NUP210L, KIF20B, CD226, CEP162, MELTF, SLC7A14, TCF25, ARHGEF12, H19, LHX1, CCNL1, SLC22A14, MAP9, OR6B3, TULP2, NRDC, MYO6, CHST4, MTG2, ADD3,
EIF4G3, PPP1CC, SYDE1, ZNF480, PCBP1, CACNA1G, NAV1, SAMSN1, COPZ1, ITGA2, SLAMF1, RASGEF1B, TNNI3, KCTD10, NMNAT2, PLCH2, CAMKK1, CIB4, TSLIG3C, CPQ, AADACL2, NUTF2, CNTLN, HMCN1, SPTLC2,
OR6T1, SPOP, EXOC4, MAPKAP1, TRPM6, KMT2C, ZNF540, CFAP100, VPS16, ZSCAN25, INHBB, IQUB, SANBR, SNRPE, CAMSAP1, MINAR1, TMC2, SV2A, R3HDML, TRIM62, SCAF4, PTGR3, LGI3, SPATA13, SYT16,
SEMA4D, KIF16B, VAV1, STK4, KIAA1614, CSMD1, CES2, CHRND, TADA2B, CCL26, SOX2, CYB5A, RFC4, EIF4G2, ZNF462, KDELR3, SIPA1L1, GRAMD2B, CAMK2D, LAMC1, IRX1, XPR1, OR8U1, DAAM1, XPNPEP2,
SVOPL, MAGEA3, ZNF343, PRTG, N4BP2L2, OR10J1, NARF, GSDME, PRRC1, HERC2, MTR, FIBIN, SERPINB11, ANKRD30A, C1GALT1C1, MRGPRX2, ZNF286A, MAGEB4, PCDH9, LAMA2, FZD4, ATP10B, OR4Q3, SPIN2A, ATG2A,
CEP295, ZNF77, CD55, AP3M1, WNT3, DZIP1, CDH24, OFCC1, SLC45A2, UNC13A, CREBBP, CELF3, HERC5, SLC28A1, CRYBG3, OTOP2, NHERF4, ZNF25, CLEC9A, KIF19, TSEN34, ITPR3, TMEM132A, CCKAR, AFAP1,
ACSM1, DDX3X, CYFIP2, TDRD5, RGS3, STAP1, HIRIP3, NLRP11, PPP2R2B, CD83, SYCE1, DDX19B, SAMD3, ARB2A, KIAA0408, SPMAP2, PCDH18, MYO7B, PAX3, TAAR8, FBXO30, GPR50, OSR1, ICE1, FLNB,
ABCA12, SSR2, OR13C3, NMRK1, LRRCC1, B3GALT6, HSPA14, PTCD2, APOB, ATM, TRPT1, FAM170A, GMIP, CENPN, TLK1, ABCC6, SDS, IL1R2, ELAPOR1, PRR14, FLI1, NT5E, SNX27, UBL7, WDR24,
NLRP7, RALGAPA1, DAPK1, ATP8B2, ZNF14, SNAP47, CUL1, IKBIP, CYP46A1, DTNBP1, GPLD1, RHOJ, MUC12, IL18RAP, PFKFB4, KRTAP10-7, SCARB1, TTLL7, MNMIP1, BRD10, MEF2A, VPS13D, RAB3C, ZNF560, GALNT3,
DMTF1, NUP205, FZD8, TXNRD1, FAM151A, MCM10, INO80, WDR48, KALRN, VEGFB, SNRNP27, MVP, FLRT2, TP53, RTN4, CCDC102A, ALKBH1, ARAP2, RC3H2, MMS22L, AQP8, MSRA, ALDOA, NARS2, KDM4C,
SLC26A4, PLOD3, ZNF646, PAPPA, TCEA1, VSNL1, MICAL3, SLF1, NID2, MAP1S, CCDC180, ANKRD24, ACADSB, CPNE6, MYLK, ATPSCKMT, NLRP4, ALK, TRO, ZSCAN31, PEG3, RORB, EXOC6, GAB3, TSHR,
METRNL, CHML, LRTM1, SIDT2, STRADB, IGSF10, PRKAA2, TERB1, ARL6, AKR1B15, SCARF2, CDK5RAP2, AFP, ARID5B, ZNF684, BAHCC1, ZNF729, MLLT1, STAT2, FAM184B, POTEG, FBXW9, MCOLN2, ALKBH3, CLEC1B,
SLFN5, LHX8, RPF2, CHN2, CTTNBP2, ZNF658, ZNG1A, ELOVL5, BMPR2, VARS1, TWF1, TGFBRAP1, FRMPD3, ZNF609, OR2V1, NOX3, LCA5, EYS, FARSB, TBC1D1, REG3A, GJA8, LRRC47, ADAMTS19, BCAP29,
SCML2, MAPK8IP2, PRR23A, TMIE, ZNF446, SV2B, PRB1, TMEFF1, ZNF473, TNN, KRT8P11, CD44, SORBS1, SLC17A2, GNAS, KLHL29, RGS22, ARHGAP45, CLGN, TCF7L1, SLK, ODF2L, ICAM5, HMBOX1, EFCAB5,
ZNF780A, ARHGAP4, BNC2, ASXL3, TDRD1, USH2A, ETFRF1, FBXL17, TFPI, ALS2, RABL6, E2F5, OGFOD1, PRDM2, ATRX, UNC13C, ADD2, CCDC121, OR51B4, BRD7, CEACAM4, TCTN3, GUCY2D, FOXA3, MAN2A1,
OR51G2, PIK3R4, CPLX4, PNO1, HS3ST4, OR14J1, CASP3, TNNT1, CCNYL1, MBOAT7, C1RL, MEPE, RACGAP1, SLITRK1, OR10AG1, PLCXD2, PTPRJ, ARHGAP32, CST9, TOMM40L, UNC45B, EHBP1L1, POM121L12, TRIM64C
